PMC12486367-Supplementary_Data2.pdf-401-ZNF251_ZNF251
Homo sapiens, Harmonizome dataset Rummagene Transcription Factor Associations 2026

Study: PMC12486367
Set type: transcription factor
Association: gene-transcription factor associations from automated text-mining of biomedical literature
Measurement: association by text-mining

Genes (58):
- FMNL2 (formin like 2)
- CSTF2 (cleavage stimulation factor subunit 2)
- GZMM (granzyme M)
- VCL (vinculin)
- PCDHB2 (protocadherin beta 2)
- FGFR1 (fibroblast growth factor receptor 1)
- PCM1 (pericentriolar material 1)
- RRS1 (regulator of ribosome synthesis 1)
- RAF1 (Raf-1 proto-oncogene, serine/threonine kinase)
- TATDN1 (TatD DNase domain containing 1)
- LBX2 (ladybird homeobox 2)
- SCO1 (synthesis of cytochrome C oxidase 1)
- TMEM221 (transmembrane protein 221)
- ACY3 (aminoacylase 3)
- MMUT (methylmalonyl-CoA mutase)
- PIP4K2B (phosphatidylinositol-5-phosphate 4-kinase type 2 beta)
- PICALM (phosphatidylinositol binding clathrin assembly protein)
- PSEN1 (presenilin 1)
- FRMD4B (FERM domain containing 4B)
- ELF2 (E74 like ETS transcription factor 2)
- SNX27 (sorting nexin 27)
- CYB5R3 (cytochrome b5 reductase 3)
- RECK (reversion inducing cysteine rich protein with kazal motifs)
- ZNF518B (zinc finger protein 518B)
- CAPRIN1 (cell cycle associated protein 1)
- NKX6-1 (NK6 homeobox 1)
- PEX10 (peroxisomal biogenesis factor 10)
- PER3 (period circadian regulator 3)
- JCAD (junctional cadherin 5 associated)
- LBR (lamin B receptor)
- DAXX (death domain associated protein)
- ZNF564 (zinc finger protein 564)
- DNAJC16 (DnaJ heat shock protein family (Hsp40) member C16)
- FZD1 (frizzled class receptor 1)
- SLC5A3 (solute carrier family 5 member 3)
- TMEM14C (transmembrane protein 14C)
- HECTD4 (HECT domain E3 ubiquitin protein ligase 4)
- EXOSC10 (exosome component 10)
- CYP20A1 (cytochrome P450 family 20 subfamily A member 1)
- HEBP2 (heme binding protein 2)
- BCOR (BCL6 corepressor)
- SZRD1 (SUZ RNA binding domain containing 1)
- ATG2B (autophagy related 2B)
- RER1 (retention in endoplasmic reticulum sorting receptor 1)
- EPS15 (epidermal growth factor receptor pathway substrate 15)
- CNGA3 (cyclic nucleotide gated channel subunit alpha 3)
- UQCRQ (ubiquinol-cytochrome c reductase complex III subunit VII)
- ABO (ABO, alpha 1-3-N-acetylgalactosaminyltransferase and alpha 1-3-galactosyltransferase)
- COL27A1 (collagen type XXVII alpha 1 chain)
- FBXO6 (F-box protein 6)
- TRMT61A (tRNA methyltransferase 61A)
- PLEKHF2 (pleckstrin homology and FYVE domain containing 2)
- GLS2 (glutaminase 2)
- ICMT (isoprenylcysteine carboxyl methyltransferase)
- TMEM61 (transmembrane protein 61)
- GLT8D1 (glycosyltransferase 8 domain containing 1)
- POLK (DNA polymerase kappa)
- SLC30A3 (solute carrier family 30 member 3)
